Organism: Homo sapiens
Source: ChEA3 tissue library, breast
Content: genes co-expressed with the factor in samples of this tissue

Co-expressed genes (300):
ZNF234 CCDC157 TMEM191C U2AF1L4 LAX1 RP1 RP11-693N9.2 ZNF439 MCF2L2 CDH7 FLJ42102 GIPR PYHIN1 TPTE2P2 ZNF506 ZNF347 GVQW1 OR2Z1 APOL6 AL645728.1 ZNF257 CTB-179I1.1 TMEM88 RP1-130L23.1 TNFSF14
FAM193A RPL7AP2 RP11-423E7.1 RP11-54I5.1 AD000671.6 AC145141.1 AP000889.1 GALR1 PRELID3BP7 PMCHL2 ASPA DPF2 ZNF611 IGKV1D-43 ZNF225 ENPP7P5 RP5-884M20.4 PPIAP30 CREBRF HNRNPA1P24 CTD-2182N23.1 RP11-548K12.2 RAB40B RP11-76H14.2 DROSHA
RP11-390P2.2 OR5P1P EIF5A2P1 ACY3 ZNF677 TAC4 RAB5CP2 ZNF844 LDHBP1 CCDC30 OR5BT1P ZNF493 ZNF486 UNC13C ZNF528 AMN1 NSUN5P1 MORN3 IZUMO1 SEC14L6 CA5A SERPINA10 RP11-430A19.2 SSX2B RP4-612C19.2
RP11-291L19.1 C10orf53 CIMIP5 ZNF383 CYB5R5 LRMDA ZNF605 ZNF43 SLC71A3P AICDA KLRD1 OR7D2 ZNF793 ZNF396 RPS15AP17 FGF13 ZNF726 ELAC1 TMEM232 TRMT44 ST18 PRDM11 LRRC2 IGSF6 INTS4P2
TSPAN10 CATSPERG ZNF264 RP3-449O17.1 CCDC122 TMEM236 ZNF667 SMIM10L2B EFCAB5 HELB CTD-2311M21.2 SLC25A34 ODF2L GYS1 SPTA1 ZNF568 ZNF430 KLHL6 ZNF419 SAG CORIN DRC8 ABRAXAS1 FAM227A ANKRD44
CNTD1 RPS6KA5 KCNV1 TCF23 KCNA6 TMEM67 ZNF280D OLA1P3 USE1 PPP5D1P ZNF445 C8orf34 SMIM31 TBC1D13 CCR4 CRPPA FAM153B CTC-487M23.8 AMT ZNF429 MPV17L PMCHL1 CEP112 CCL16 MTRFR
ZNF891 HNRNPDLP2 RP11-270L13.1 DRAXIN LRRC57 CIBAR1P2 SLC16A12 ALG11 ZNF345 ZNF154 SLC4A5 ARL6IP1P2 ZNF519 CROCCP3 FTO SLC25A16 IGLON5 MRLN RP11-568K15.1 DNAL1 ZNF549 RP11-169L17.3 FBXO48 SNX29P2 CA5B
SSX3 TOGARAM2 ZNF329 ZNF826P THAP9 NOS1 SCN3B MTCO1P25 ZNF529 RILPL1 CNKSR3 TRIM60 TEX9 TMC2 RP11-44F14.1 GPR82 TPH2 C2orf81 ZNF835 HOOK3 TRIM69 OLA1P2 TRMT9B INTU CABP4
FYN IL12B SPEF2 C12orf76 WTIP LRRC49 SUOX CHST6 NLRC3 RP11-989E6.11 RP11-722G7.1 ZNF471 SIGLEC8 ONECUT3 ZNF615 CFAP69 THAP6 ZNF665 PLEKHA5 TBC1D32 GTF2IP20 GOLGA8J KCNMB1 ZNF175 CYP3A5
FUT6 RP11-599B13.6 ZRANB1 DAPK2 ZNF556 AP4S1 PTCHD1 ZNF829 RNF125 CFAP221 RP11-307A17.2 GABPB2 CCDC125 IMPG2 NPHP1 C5AR2 RILPL2 STMND1 TRIM22 ZNF583 FOXL2NB TCAF2 RP11-2I17.1 RP11-393I2.2 PCDHA4
ANKLE1 MOBP ZNF714 SLFN12L RP11-153M7.3 CCDC169 IFT81 EFHC1 ZNF554 CYSLTR1 ACKR2 AGO3 FMO5 IDO2 ZFP14 WDR31 SSBP2 ZNF674 ZSCAN30 RP11-113D6.10 RP11-401E9.3 ADCY2 CTD-2521M24.4 CEP126 CFAP299
SULT1B1 AC016712.1 ZNF69 AEBP2 ZC3H12D ANKRD36BP2 CTD-2547L16.3 HINFP ZKSCAN3 ZNF562 PTGES3L TCTN1 ZNF850 ERVW-1 DOK6 SLC6A20 MAS1 CCDC144A ASB3 KPNA5 CATSPER2 CYP17A1 CACNB4 TPTEP1 SYT5

Transcription factor: ZNF626 (zinc finger protein 626)
